pontocerebellar hypoplasia type 17
Rattus norvegicus, Rat Genome Database disease ontology annotations

A severe autosomal recessive developmental disorder characterized by neonatal hypotonia, severe feeding difficulties, and respiratory insufficiency. Caused by homozygous mutation in the PRDM13 gene on chromosome 6q16.

Identifier: DOID:9002530
Synonyms: PCH17; PONTOCEREBELLAR HYPOPLASIA, IIA 17
Parent terms: is a pontocerebellar hypoplasia
Evidence codes: ISO sequence orthology

Genes annotated directly (1):
- Prdm13 (PR/SET domain 13): ISO from OMIM; ISO from ClinVar PMID:25741868
